Gene set: Brain Infarction
Species: Homo sapiens
Database: Harmonizome dataset HuGE Navigator Gene-Phenotype Associations
Set type: phenotype
Association: gene-phenotype associations by automated GWAS curation
Measurement: genetic association by text-mining

Genes (56):
ACE, ADRA2A, ADRA2B, ADRA2C, AGT, AGTR1, ALDH2, ALOX5AP, ANGPT2, APLNR, APOE, CBS, CRP, CTSG, CYBA, EDN1, EDNRA, EDNRB, ESR1, F2, F5, FGB, GP6, HFE, HLA-DRB1,
IL6, ITGB3, KDR, KIRREL3-AS3, LDLR, MACROD2, MIR146A, MIR149, MIR196A2, MIR499A, MMP3, MPO, MTHFR, NOS2, NOS3, NOTCH3, PLAT, POLG, PRKCH, PSMA6, PSMB9, SERPINE1, SORBS1, SPP1, THBD,
TLR4, TNF, TNFRSF1A, TP53, TREX1, VEGFA
